Organism: Homo sapiens
Source: Harmonizome dataset Pathway Commons Protein-Protein Interactions
Set type: interacting protein
Association: protein-protein associations from low-throughput or high-throughput protein-protein interaction data
Measurement: association by data aggregation

Genes (14):
- ACTN2 (actinin alpha 2)
- AKAP9 (A-kinase anchoring protein 9)
- CAMK2A (calcium/calmodulin dependent protein kinase II alpha)
- CAMK2B (calcium/calmodulin dependent protein kinase II beta)
- CAMK2D (calcium/calmodulin dependent protein kinase II delta)
- CAMK2G (calcium/calmodulin dependent protein kinase II gamma)
- DLG4 (discs large MAGUK scaffold protein 4)
- GRIN1 (glutamate ionotropic receptor NMDA type subunit 1)
- GRIN2A (glutamate ionotropic receptor NMDA type subunit 2A)
- GRIN2B (glutamate ionotropic receptor NMDA type subunit 2B)
- GRIN2C (glutamate ionotropic receptor NMDA type subunit 2C)
- GRIN2D (glutamate ionotropic receptor NMDA type subunit 2D)
- LYN (LYN proto-oncogene, Src family tyrosine kinase)
- NEFL (neurofilament light chain)

Gene set: SLC22A16
solute carrier family 22 (organic cation/carnitine transporter), member 16. This gene encodes a member of the organic zwitterion transporter protein family which transports carnitine. The encoded protein has also been shown to transport anticancer drugs like bleomycin (PMID: 20037140) successful treatment has been correlated with the level of activity of this transporter in tumor cells. [provided by RefSeq, Dec 2011] (NCBI Entrez Gene Database, 85413)
Link: http://www.ncbi.nlm.nih.gov/gene/85413
